Pathway: BIOCARTA_BARR_MAPK_PATHWAY
Species: Rattus norvegicus
Database: MSigDB C2, Enrichment Map gene sets
Note: members projected from human orthologs

Genes (13):
- Kcna3 (potassium voltage-gated channel subfamily A member 3)
- Arrb1 (arrestin, beta 1)
- Mapk3 (mitogen activated protein kinase 3)
- Plcb1 (phospholipase C beta 1)
- Kcna2 (potassium voltage-gated channel subfamily A member 2)
- Adcy1 (adenylate cyclase 1)
- Kcna1 (potassium voltage-gated channel subfamily A member 1)
- Map2k1 (mitogen activated protein kinase kinase 1)
- Mapk1 (mitogen activated protein kinase 1)
- Map2k2 (mitogen activated protein kinase kinase 2)
- Raf1 (Raf-1 proto-oncogene, serine/threonine kinase)
- Dnm1 (dynamin 1)
- Grk2 (G protein-coupled receptor kinase 2)
